Organism: Homo sapiens
Source: Enrichr library Orphanet Augmented 2021
Set type: genes associated with a disease
Resource: http://www.orphadata.org/

Genes (102):
- ABCC6 (ATP binding cassette subfamily C member 6)
- ABCC9 (ATP binding cassette subfamily C member 9)
- ABCG5 (ATP binding cassette subfamily G member 5)
- ACACB (acetyl-CoA carboxylase beta)
- ACADSB (acyl-CoA dehydrogenase short/branched chain)
- ACKR2 (atypical chemokine receptor 2)
- ACSM2A (acyl-CoA synthetase medium chain family member 2A)
- ACSM2B (acyl-CoA synthetase medium chain family member 2B)
- ACSM5 (acyl-CoA synthetase medium chain family member 5)
- ACSM5P1 (acyl-CoA synthetase medium chain family member 5 pseudogene 1)
- ADH1B (alcohol dehydrogenase 1B (class I), beta polypeptide)
- ADH1C (alcohol dehydrogenase 1C (class I), gamma polypeptide)
- ADH4 (alcohol dehydrogenase 4 (class II), pi polypeptide)
- AFM (afamin)
- AGXT (alanine--glyoxylate aminotransferase)
- AGXT2 (alanine--glyoxylate aminotransferase 2)
- ALDH1L1 (aldehyde dehydrogenase 1 family member L1)
- ALDH2 (aldehyde dehydrogenase 2 family member)
- ALDH6A1 (aldehyde dehydrogenase 6 family member A1)
- ALG14 (ALG14 UDP-N-acetylglucosaminyltransferase subunit)
- ANKS4B (ankyrin repeat and sterile alpha motif domain containing 4B)
- AOC4P (amine oxidase copper containing 4, pseudogene)
- ART4 (ADP-ribosyltransferase 4 (inactive) (Dombrock blood group))
- BHMT (betaine--homocysteine S-methyltransferase)
- BHMT2 (betaine--homocysteine S-methyltransferase 2)
- BKGD (beta-keto-L-gulonate decarboxylase)
- C2 (complement C2)
- C6 (complement C6)
- C8A (complement C8 alpha chain)
- C8B (complement C8 beta chain)
- CA5A (carbonic anhydrase 5A)
- CCDC158 (coiled-coil domain containing 158)
- CCDC198 (coiled-coil domain containing 198)
- CCL15 (C-C motif chemokine ligand 15)
- CCL16 (C-C motif chemokine ligand 16)
- CFHR1 (complement factor H related 1)
- CYB5A (cytochrome b5 type A)
- CYP17A1 (cytochrome P450 family 17 subfamily A member 1)
- CYP2B6 (cytochrome P450 family 2 subfamily B member 6)
- CYP2B7P (cytochrome P450 family 2 subfamily B member 7, pseudogene)
- CYP3A4 (cytochrome P450 family 3 subfamily A member 4)
- CYP3A43 (cytochrome P450 family 3 subfamily A member 43)
- CYP3A5 (cytochrome P450 family 3 subfamily A member 5)
- CYP4A11 (cytochrome P450 family 4 subfamily A member 11)
- CYP8B1 (cytochrome P450 family 8 subfamily B member 1)
- DMGDH (dimethylglycine dehydrogenase)
- ECHDC2 (enoyl-CoA hydratase domain containing 2)
- ETFBKMT (electron transfer flavoprotein subunit beta lysine methyltransferase)
- ETFDH (electron transfer flavoprotein dehydrogenase)
- F11 (coagulation factor XI)
- FAM221A (family with sequence similarity 221 member A)
- FAM47E (family with sequence similarity 47 member E)
- FGGY (FGGY carbohydrate kinase domain containing)
- FMO3 (flavin containing dimethylaniline monoxygenase 3)
- FMO5 (flavin containing dimethylaniline monoxygenase 5)
- G6PC1 (glucose-6-phosphatase catalytic subunit 1)
- GHR (growth hormone receptor)
- GSTA1 (glutathione S-transferase alpha 1)
- GTF2IRD2 (GTF2I repeat domain containing 2)
- HAMP (hepcidin antimicrobial peptide)
- HAO2 (hydroxyacid oxidase 2)
- HMGCL (3-hydroxy-3-methylglutaryl-CoA lyase)
- HMGCS2 (3-hydroxy-3-methylglutaryl-CoA synthase 2)
- HOGA1 (4-hydroxy-2-oxoglutarate aldolase 1)
- HP (haptoglobin)
- HRG (histidine rich glycoprotein)
- HSD17B13 (hydroxysteroid 17-beta dehydrogenase 13)
- INMT (indolethylamine N-methyltransferase)
- ITIH1 (inter-alpha-trypsin inhibitor heavy chain 1)
- IYD (iodotyrosine deiodinase)
- KLB (klotho beta)
- KNG1 (kininogen 1)
- LIPC (lipase C, hepatic type)
- LRRC37A7P (leucine rich repeat containing 37 member A7, pseudogene)
- MOGAT3 (monoacylglycerol O-acyltransferase 3)
- MPV17L (MPV17 mitochondrial inner membrane protein like)
- NAT8 (N-acetyltransferase 8 (putative))
- NCMAP (non-compact myelin associated protein)
- NUPR1 (nuclear protein 1, transcriptional regulator)
- PBLD (phenazine biosynthesis like protein domain containing)
- PCK1 (phosphoenolpyruvate carboxykinase 1)
- PLG (plasminogen)
- PLIN5 (perilipin 5)
- PON3 (paraoxonase 3)
- PPARA (peroxisome proliferator activated receptor alpha)
- SAR1B (secretion associated Ras related GTPase 1B)
- SLC13A5 (solute carrier family 13 member 5)
- SLC15A1 (solute carrier family 15 member 1)
- SLC17A1 (solute carrier family 17 member 1)
- SLC25A16 (solute carrier family 25 member 16)
- SLC27A5 (solute carrier family 27 member 5)
- SLC51A (solute carrier family 51 member A)
- SLC7A9 (solute carrier family 7 member 9)
- SPRYD4 (SPRY domain containing 4)
- SULT2A1 (sulfotransferase family 2A member 1)
- TAT (tyrosine aminotransferase)
- TMBIM4 (transmembrane BAX inhibitor motif containing 4)
- TMT1A (thiol methyltransferase 1A)
- UGT1A1 (UDP glucuronosyltransferase family 1 member A1)
- UGT2B15 (UDP glucuronosyltransferase family 2 member B15)
- UGT2B4 (UDP glucuronosyltransferase family 2 member B4)
- UPB1 (beta-ureidopropionase 1)

Gene set: 46,XY disorder of sex development due to isolated 17,20-lyase deficiency ORPHA:90796
